Gout
Homo sapiens, Enrichr library DisGeNET

Set type: genes associated with a disease
Resource: https://www.disgenet.org

Genes (70):
- ABCA1 (ATP binding cassette subfamily A member 1)
- ABCC8 (ATP binding cassette subfamily C member 8)
- ABCC9 (ATP binding cassette subfamily C member 9)
- ABCG1 (ATP binding cassette subfamily G member 1)
- ABCG2 (ATP binding cassette subfamily G member 2 (JR blood group))
- AGBL4 (AGBL carboxypeptidase 4)
- ALDH16A1 (aldehyde dehydrogenase 16 family member A1)
- ALPK1 (alpha kinase 1)
- ALX4 (ALX homeobox 4)
- ASIC2 (acid sensing ion channel subunit 2)
- ATP1A4 (ATPase Na+/K+ transporting subunit alpha 4)
- BAIAP2 (BAR/IMD domain containing adaptor protein 2)
- BCAS3 (BCAS3 microtubule associated cell migration factor)
- CARD8 (caspase recruitment domain family member 8)
- CD14 (CD14 molecule)
- CFTR (CF transmembrane conductance regulator)
- CNIH2 (cornichon family AMPA receptor auxiliary protein 2)
- CNTLN (centlein)
- CUX2 (cut like homeobox 2)
- CXCL8 (C-X-C motif chemokine ligand 8)
- CYP2C8 (cytochrome P450 family 2 subfamily C member 8)
- CYP2E1 (cytochrome P450 family 2 subfamily E member 1)
- DARS2 (aspartyl-tRNA synthetase 2, mitochondrial)
- FGFR2 (fibroblast growth factor receptor 2)
- FSTL4 (follistatin like 4)
- G6PC1 (glucose-6-phosphatase catalytic subunit 1)
- GCKR (glucokinase regulator)
- HGF (hepatocyte growth factor)
- HLA-B (major histocompatibility complex, class I, B)
- HNF1B (HNF1 homeobox B)
- HPRT1 (hypoxanthine phosphoribosyltransferase 1)
- IL17F (interleukin 17F)
- IL1B (interleukin 1 beta)
- IL1RN (interleukin 1 receptor antagonist)
- JAZF1 (JAZF zinc finger 1)
- KCNQ1 (potassium voltage-gated channel subfamily Q member 1)
- LHFPL3 (LHFPL tetraspan subfamily member 3)
- LINC00907 (long independently transcribed non-coding RNA 907)
- MAP3K11 (mitogen-activated protein kinase kinase kinase 11)
- MAPK6 (mitogen-activated protein kinase 6)
- MUC1 (mucin 1, cell surface associated)
- NALCN (sodium leak channel, non-selective)
- NIPAL1 (NIPA like domain containing 1)
- NRXN2 (neurexin 2)
- NT5C2 (5'-nucleotidase, cytosolic II)
- PDE1C (phosphodiesterase 1C)
- PFKM (phosphofructokinase, muscle)
- PKD2 (polycystin 2, transient receptor potential cation channel)
- PPARD (peroxisome proliferator activated receptor delta)
- PRKCA (protein kinase C alpha)
- PRKG2 (protein kinase cGMP-dependent 2)
- PRPS1 (phosphoribosyl pyrophosphate synthetase 1)
- PTPRD (protein tyrosine phosphatase receptor type D)
- RARB (retinoic acid receptor beta)
- RBFOX1 (RNA binding fox-1 homolog 1)
- RELN (reelin)
- S100A9 (S100 calcium binding protein A9)
- SEC61A1 (SEC61 translocon subunit alpha 1)
- SLC13A3 (solute carrier family 13 member 3)
- SLC17A1 (solute carrier family 17 member 1)
- SLC22A1 (solute carrier family 22 member 1)
- SLC2A9 (solute carrier family 2 member 9)
- SLC37A4 (solute carrier family 37 member 4)
- SLC67A1-AS (SLC67A1 antisense RNA)
- TLL1 (tolloid like 1)
- TPST1 (tyrosylprotein sulfotransferase 1)
- UMOD (uromodulin)
- VDR (vitamin D receptor)
- WNT5B (Wnt family member 5B)
- ZMYM6 (zinc finger MYM-type containing 6)
